# Squamous cell carcinoma maxillary sinus

Organism: Homo sapiens
Source: miEAA, MNDR precursor

microRNAs (2):
hsa-mir-375, hsa-mir-874
